Organism: Xenopus laevis
Source: Alliance of Genome Resources disease annotations
Evidence codes: IEA electronic annotation

Associated genes (2):
- pip5k1c.L (phosphatidylinositol-4-phosphate 5-kinase, type I, gamma L homeolog): implicated via orthology, IEA based on PIP5K1C (Hsa)
- pip5k1c.S (phosphatidylinositol-4-phosphate 5-kinase, type I, gamma S homeolog): implicated via orthology, IEA based on PIP5K1C (Hsa)

Disease: lethal congenital contracture syndrome 3
A lethal congenital contracture syndrome that has material basis in homozygous mutation in the PIP5K1C gene on chromosome 19p13.
Identifier: DOID:0060653
Synonyms: LCCS3; multiple contractural syndrome, Israeli Bedouin type B; multiple contracture syndrome, Israeli Bedouin type B
Parent terms: is a lethal congenital contracture syndrome; is a muscular atrophy; is a Contracture
